positive regulation of DNA replication initiation
Nakaseomyces glabratus CBS 138, Gene Ontology annotations

Any process that activates or increases the frequency, rate or extent of DNA replication initiation involved in mitotic DNA replication.

Identifier: GO:1903468
Synonyms: positive regulation of DNA replication initiation involved in mitotic cell cycle DNA replication; up regulation of DNA replication initiation involved in mitotic cell cycle DNA replication; up regulation of DNA replication initiation involved in mitotic DNA replication; up-regulation of DNA replication initiation involved in mitotic cell cycle DNA replication; up-regulation of DNA replication initiation involved in mitotic DNA replication; upregulation of DNA replication initiation involved in mitotic cell cycle DNA replication
Parent terms: is a positive regulation of DNA-templated DNA replication initiation; is a positive regulation of mitotic cell cycle DNA replication; is a regulation of mitotic DNA replication initiation
Regulates: positively regulates mitotic DNA replication initiation
Aspect: biological process
Evidence codes: IEA electronic annotation

Genes annotated directly (2):
- CAGL0K00605g: acts upstream of or within, IEA
- CAGL0K01815g: acts upstream of or within, IEA
